# Anandamide CTD 00002912

Organism: Homo sapiens
Source: Enrichr library DSigDB
Set type: genes related to a drug: targets, kinase assay hits, perturbation signatures and literature links
Resource: http://tanlab.ucdenver.edu/DSigDB/DSigDBv1.0/

Genes (21):
- CNR1 (cannabinoid receptor 1)
- MAPK3 (mitogen-activated protein kinase 3)
- MMP3 (matrix metallopeptidase 3)
- TRPV1 (transient receptor potential cation channel subfamily V member 1)
- IFNG (interferon gamma)
- CNR2 (cannabinoid receptor 2)
- PTGS2 (prostaglandin-endoperoxide synthase 2)
- MMP9 (matrix metallopeptidase 9)
- BDKRB1 (bradykinin receptor B1)
- ALDH1A1 (aldehyde dehydrogenase 1 family member A1)
- PPARA (peroxisome proliferator activated receptor alpha)
- IL1B (interleukin 1 beta)
- MMP1 (matrix metallopeptidase 1)
- MAPK1 (mitogen-activated protein kinase 1)
- VDR (vitamin D receptor)
- TNF (tumor necrosis factor)
- LEP (leptin)
- DDIT3 (DNA damage inducible transcript 3)
- CD36 (CD36 molecule (CD36 blood group))
- TIMP1 (TIMP metallopeptidase inhibitor 1)
- FAAH (fatty acid amide hydrolase)
